# hormone binding (GO:0042562)

Organism: Mus musculus
Source: miEAA, GO Annotations indirect mature

microRNAs (47):
- mmu-miR-344f-5p
- mmu-miR-466k
- mmu-miR-466n-5p
- mmu-miR-467f
- mmu-miR-669m-5p
- mmu-miR-539-3p
- mmu-miR-599
- mmu-miR-466h-5p
- mmu-miR-466m-5p
- mmu-miR-149-5p
- mmu-miR-425-5p
- mmu-miR-26a-5p
- mmu-miR-455-5p
- mmu-miR-466d-5p
- mmu-miR-503-5p
- mmu-miR-28c
- mmu-miR-362-5p
- mmu-miR-223-3p
- mmu-miR-802-5p
- mmu-miR-125b-1-3p
- mmu-miR-1897-5p
- mmu-miR-669n
- mmu-miR-592-5p
- mmu-miR-495-3p
- mmu-miR-340-5p
- mmu-miR-28b
- mmu-miR-129-5p
- mmu-miR-466i-5p
- mmu-miR-30e-5p
- mmu-miR-381-3p
- mmu-miR-5130
- mmu-miR-30b-5p
- mmu-miR-3057-5p
- mmu-miR-9-5p
- mmu-miR-384-5p
- mmu-miR-30d-5p
- mmu-miR-30a-5p
- mmu-miR-369-3p
- mmu-miR-466l-5p
- mmu-miR-216a-5p
- mmu-miR-1192
- mmu-miR-297a-5p
- mmu-miR-669m-3p
- mmu-miR-3065-5p
- mmu-miR-374b-5p
- mmu-miR-30c-5p
- mmu-miR-466j
